Relations of Homo sapiens MAGEC3 in MSigDB transcription factor motif sets, through Pathway Commons

MAGEC3 has its expression controlled by NR3C1.